Organism: Homo sapiens
Source: DSigDB
Evidence: ChEMBL activity

Targets (2):
- EHMT2 (euchromatic histone lysine methyltransferase 2): Potency 2818.4 nM
- ALDH1A1 (aldehyde dehydrogenase 1 family member A1): Potency 28183.8 nM

Compound: erbstatin analog
